ureteric bud formation (GO:0060676)
Mus musculus, miEAA, GO Annotations indirect mature

microRNAs (3):
mmu-miR-1894-5p, mmu-miR-19b-3p, mmu-miR-200c-3p
